GO term: UDP-sugar diphosphatase activity
Species: Canis lupus familiaris
Database: Gene Ontology annotations
Description: Catalysis of the reaction: UDP-sugar + H2O = UMP + sugar 1-phosphate.
Identifier: GO:0008768
Parent terms: is a pyrophosphatase activity
Aspect: molecular function
Evidence codes: IEA electronic annotation

Genes annotated directly (1):
- NUDT22 (nudix hydrolase 22): enables, IEA
